Organism: Homo sapiens
Source: Enrichr
Each entry lists genes read from a pathway figure of a published paper.

DBP, CYP27A1, CYP27B1, VDR, NR1I3, CA1, CYP24A1 (PMC6114234 F1)
CXCL10, SMAD3, SMAD2, MMP16, MMP2, CXCL1, MMP9, LOXL2 (PMC6114477 F4)
CDK7, CDK6, CDK4, CDK2, KRAS, MTOR (PMC6114982 F8)
SMAD3, ZEB2, SMAD4, SMO, SMURF2, CDH1, PIAS1, PIAS3 (PMC6115711 F3)
UNC80, AGO2, FADD, TAB3, TAB2 (PMC6115922 F1)
RHEB, IGF1, TSC2, TSC1, SIRT1, MTOR, IGF1R (PMC6115946 F8)
SMAD3, SMAD2, SMAD4, TRAF4, TRAF6, SMAD7 (PMC6115974 F1)
ERBB2, PTEN, ARID1A, BRAF, KRAS (PMC6116003 F2)
STAT1, STAT2, IFNG, IRF9, TYK2, JAK1, JAK2 (PMC6116077 F3)
PCNA, FEN1, RFC1, RPA3, MCM6, DNA2, RNASEH1, MCM2 (PMC6116115 F2)
ZEB1, IDH1, FH, GSR, IDH2, KEAP1, ACO2, FLNB (PMC6117394 F4)
C1GALT1C1, B3GNT6, GCNT1, GCNT3, GCNT4, B4GALT5 (PMC5315281 F5)
TGFB1, SMAD3, SMAD2, SMAD5, BMP2, SMAD4, SMAD1, PAH (PMC2603035 F3)
BDNF, PLCG1, GRB2, ATF6, ATF4 (PMC6120108 F2)
XBP1, UBC, ATF6B, TMCO1, MYOC, WDR36, ATF4, OPTN (PMC6120108 F3)
BCR, BAD, CD19, PTEN, CLU (PMC6120446 F7)
CRP, BMPR2, BMP2, JUN, SMAD4, FOS (PMC7557435 F3)
ABCB4, ABCB1, NIT1, ABCB1A, NIT2, PIN1 (PMC6121082 F1)
TK1, GAPDH-PS15, TK2, GAPDH, CS (PMC2938150 F3)
ATF2, JUN, PAK1, ATF1, SRF, LBP, ELK1, ATF1-PS (PMC3256998 F6)
SHH, SMO, BDNF, BAX, NGF (PMC6121355 F2)
IRS1, RHEB, TBC1D7, TSC2, TSC1, HIF1A (PMC6121402 F1)
MMP13, GSK3B, MMP3, IVD, SOX9, HIF1A, MTOR (PMC5593690 F2)
SSB, PCNA, NIN, TOPBP1, ATM, ATR, ATRIP (PMC6122073 F4)
LATS2, LATS1, TAFAZZIN, MST1, CCN2, SAV1 (PMC6122186 F1)
PFKFB3, FOXC2, OGT, GLI2, CCN2, HK2 (PMC6122186 F2)
ADAM17, CAT, CXCR4, STAT3, LRP6, ADAM10, EGFR, GEM (PMC6122270 F4)
MAX, SHH, MYC, HUWE1, ATOH1 (PMC6122628 F2)
HDAC5, PTH, HDAC4, MEF2C, CRTC2, SIK2, SOST (PMC6124166 F1)
BMP4, TGFB3, FGF8, SHH, FGF2, BMP7 (PMC6124548 F6)
INSR, IRS1, IRS2, HGF, MET (PMC6125308 F2)
BCR, BCL10, CD28, CTLA4, PLCG1, PLCG2, ICOS, MALT1 (PMC6125328 F4)
SOCS3, POMC, IRS1, STAT3, TSC2, TSC1, GRB2, PDK1 (PMC6126011 F2)
BCR, CD40, LTBR, TYR, RELB (PMC6126134 F1)
APP, GSK3B, CCS, COX17, ATP7B, ATP7A, ATOX1 (PMC5660707 F2)
TRAF5, TRAF6, REL, TRAF2, RELB (PMC1551980 F1)
PINK1, CAT, LRRK2, ROS1, ATR (PMC6127641 F1)
RET, GDNF, FOS, FYN, GFRA1 (PMC6128059 F1)
SLC25A38, ALAS2, ALAS1, SLC1A5, SLC25A22, CP (PMC6128084 F6)
MECP2, ARC, EBP, CRTC1, BDNF, NR4A1, NPAS4 (PMC6128695 F1)

Collection: PFOCR Pathways 2023
